Organism: Homo sapiens
Source: DisGeNET, all sources
Class: Neoplastic Process

Score below 0.1, mostly text-mined (48):
- RELA (RELA proto-oncogene, NF-kB subunit)
- CALM2 (calmodulin 2)
- IL1B (interleukin 1 beta)
- IL6 (interleukin 6)
- LGALS3BP (galectin 3 binding protein)
- SYT1 (synaptotagmin 1)
- TNF (tumor necrosis factor)
- ACAD8 (acyl-CoA dehydrogenase family member 8)
- GORASP1 (golgi reassembly stacking protein 1)
- WNK1 (WNK lysine deficient protein kinase 1)
- BTK (Bruton tyrosine kinase)
- CALM1 (calmodulin 1)
- CALM3 (calmodulin 3)
- RUNX3 (RUNX family transcription factor 3)
- CD3E (CD3 epsilon subunit of T-cell receptor complex)
- CD86 (CD86 molecule)
- CDK6 (cyclin dependent kinase 6)
- CEBPB (CCAAT enhancer binding protein beta)
- CEL (carboxyl ester lipase)
- CUX1 (cut like homeobox 1)
- EPAS1 (endothelial PAS domain protein 1)
- GFAP (glial fibrillary acidic protein)
- CXCL1 (C-X-C motif chemokine ligand 1)
- MSH6 (mutS homolog 6)
- TNC (tenascin C)
- IFNG (interferon gamma)
- RBPJ (recombination signal binding protein for immunoglobulin kappa J region)
- IL2 (interleukin 2)
- IL10 (interleukin 10)
- MSH2 (mutS homolog 2)
- MYD88 (MYD88 innate immune signal transduction adaptor)
- NFKB1 (nuclear factor kappa B subunit 1)
- NOS2 (nitric oxide synthase 2)
- NOTCH1 (notch receptor 1)
- PPARG (peroxisome proliferator activated receptor gamma)
- RAN (RAN, member RAS oncogene family)
- REL (REL proto-oncogene, NF-kB subunit)
- RELB (RELB proto-oncogene, NF-kB subunit)
- SRY (sex determining region Y)
- TGFB2 (transforming growth factor beta 2)
- TNFRSF1A (TNF receptor superfamily member 1A)
- TNFRSF1B (TNF receptor superfamily member 1B)
- TP53 (tumor protein p53)
- VEGFA (vascular endothelial growth factor A)
- YAP1 (Yes1 associated transcriptional regulator)
- SEC14L2 (SEC14 like lipid binding 2)
- RBM38 (RNA binding motif protein 38)
- MIR155 (microRNA 155)

Disease: Reticuloendotheliosis, X-linked
UMLS: C0035288
